Organism: Danio rerio
Source: Alliance of Genome Resources disease annotations
Evidence codes: IEA electronic annotation

Associated genes (1):
- gabbr2 (gamma-aminobutyric acid type B receptor subunit 2): implicated via orthology, IEA based on GABBR2 (Hsa)

Disease: developmental and epileptic encephalopathy 59
A developmental and epileptic encephalopathy characterized by severe global developmental delay and onset of seizures in the first months of life that has material basis in heterozygous mutation in the GABBR2 gene on chromosome 9q22.
Identifier: DOID:0080291
Synonyms: DEE59; early infantile epileptic encephalopathy 59; EIEE59
Parent terms: is a early infantile epileptic encephalopathy; is a autosomal dominant disease; is a developmental and epileptic encephalopathy
